Streptomyces atroolivaceus: curated Gene Ontology annotations
Source: UniProt-GOA
Evidence codes: IDA direct assay; IMP mutant phenotype

acyltransferase activity, transferring groups other than amino-acyl groups (molecular function, GO:0016747)
- LnmK (LnmK N-terminal domain-containing protein): enables, IMP PMID:23320975

non-ribosomal peptide synthetase activity (molecular function, GO:1904091)
- LnmP (Carrier domain-containing protein): enables, IDA PMID:17502372

amino acid adenylylation by nonribosomal peptide synthase (biological process, GO:0043042)
- LnmQ (AMP-dependent synthetase/ligase domain-containing protein): involved in, IDA PMID:17502372
